Organism: Homo sapiens
Source: Harmonizome dataset HMDB Metabolites of Enzymes
Set type: metabolite
Association: protein-metabolite associations by manual literature curation
Measurement: association by literature curation

Genes (34):
- APOA1 (apolipoprotein A1)
- APOA4 (apolipoprotein A4)
- APOA5 (apolipoprotein A5)
- APOB (apolipoprotein B)
- APOC3 (apolipoprotein C3)
- APOE (apolipoprotein E)
- CD36 (CD36 molecule (CD36 blood group))
- CEL (carboxyl ester lipase)
- CES1 (carboxylesterase 1)
- CETP (cholesteryl ester transfer protein)
- CPT1A (carnitine palmitoyltransferase 1A)
- CPT1B (carnitine palmitoyltransferase 1B)
- CPT2 (carnitine palmitoyltransferase 2)
- DGAT1 (diacylglycerol O-acyltransferase 1)
- DGAT2 (diacylglycerol O-acyltransferase 2)
- LIPA (lipase A, lysosomal acid type)
- LIPC (lipase C, hepatic type)
- LIPE (lipase E, hormone sensitive type)
- LIPF (lipase F, gastric type)
- LIPG (lipase G, endothelial type)
- LPL (lipoprotein lipase)
- MGLL (monoglyceride lipase)
- MOGAT1 (monoacylglycerol O-acyltransferase 1)
- MOGAT2 (monoacylglycerol O-acyltransferase 2)
- MOGAT3 (monoacylglycerol O-acyltransferase 3)
- MTTP (microsomal triglyceride transfer protein)
- P4HB (prolyl 4-hydroxylase subunit beta)
- PLB1 (phospholipase B1)
- PNLIP (pancreatic lipase)
- PNLIPRP1 (pancreatic lipase related protein 1)
- PNLIPRP2 (pancreatic lipase related protein 2 (gene/pseudogene))
- PNPLA3 (patatin like domain 3, 1-acylglycerol-3-phosphate O-acyltransferase)
- PNPLA4 (patatin like domain 4, phospholipase and triacylglycerol lipase)
- SLC27A1 (solute carrier family 27 member 1)

Gene list: TG(18:3(6Z,9Z,12Z)/18:0/20:2n6)
Link: http://www.hmdb.ca/metabolites/HMDB52888
